Organism: Drosophila melanogaster
Source: FlyBase gene groups

Protein adp-ribosyl hydrolases (ADP-RGH) (6):
CG2909 CG3568 Parg Targ1 Targ2 Targ3

Ribonucleoside hydrolases (RNUC) (3):
- CG11158 (uncharacterized protein)
- CG12177 (uncharacterized protein)
- CG5418 (uncharacterized protein)

Unclassified n-glycosyl hydrolases (NGH-U) (2):
CG9752 Sarm

Dna n-glycosylases (DNA-GLY) (5):
Nthl1 Ogg1 RpS3 Smug Tdg

Gene group: N-glycosyl hydrolases (NGH)
Identifier: FBgg0001352
Parent terms: subgroup of Glycoside hydrolases (GH)
Child terms with annotated genes: Protein adp-ribosyl hydrolases (ADP-RGH) (6); Ribonucleoside hydrolases (RNUC) (3); Unclassified n-glycosyl hydrolases (NGH-U) (2); Dna n-glycosylases (DNA-GLY) (5)
